Transcription factor: REF6 (relative of early flowering 6) (part 1 of 2)
Species: Arabidopsis thaliana
Database: UniBind robust binding sites
Method: ChIP-seq peaks with a well-placed motif match, within 1000 bases of a transcription start site

Genes with a site, most supported first (5539):
FKGP, AT1G04023, AT1G01490, ROPGEF2, PEX11C, EDA10, AT1G01970, AT1G01980, AT1G04093, AT1G02370, AT1G02475, AT1G02480, AT1G02570, AT1G02610, LEA3, NLA, AT1G03010, AT1G03440, AT1G03457, AT1G03620, POR C, AT1G03650, AT1G03660, AT1G04203, TPR3,
AT1G04200, AT1G04340, AT1G04350, AT1G04470, AT1G04490, IAA12, YUC3, AT1G04327, AT1G04333, AT1G05087, AT1G05140, AT1G05150, UGT75B2, UGT75B1, CALS1, AT1G04397, AT1G05575, APS2, AT1G05700, AT1G05790, ACX6, AT1G06340, AT1G06475, GPAT1, AT1G06650,
AT1G04533, AT1G06923, CHX14, AT1G04567, AT1G07220, STP2, CHX6B, AT1G08165, ESL1, MYB61, AT1G09575, AT1G09812, AT1G09880, AT1G09980, BCAT-2, AT1G10140, AT1G10220, AT1G10640, AT1G10690, AT1G10750, AT1G11112, AT1G11220, MLO2, AT1G11330, AT1G11440,
NRPB10, RFL1, AT1G12211, RPS5, AT1G12330, DDF1, PP2-A12, SCRM2, CYP71B2, CYP71B28, CYP71B7, AT1G13480, AT1G13485, AT1G13510, AT1G13825, AT1G13830, AT1G13970, FUT6, AT1G14185, FLP, WHY1, MIOX1, AT1G14560, AT1G14780, ABCG40,
AT1G05207, LHCB6, AT1G15825, AT1G15830, AT1G05217, WAKL1, MC8, RSH3, AT1G16510, AT1G05257, UP6, AT1G16740, GSTU25, AT1G05333, AT1G17820, RBL12, ICS2, MIR837, NRT1.9, AT1G18940, AT1G18980, ARR7, AT1G19210, AT1G19330, AT1G19340,
AT1G19460, AT1G19485, PUP14, AT1G19835, AT1G20030, EXPA11, AT1G20310, AT1G05543, AT1G20680, AT1G21000, AT1G21065, AT1G21090, WAK5, AT1G05643, WAK3, WAK1, SWEET1, AT1G21738, AT1G21740, FBP7, AT1G21835, UREF, AT1G21866, GONST5, AT1G21950,
AT1G22030, AT1G22160, RABG3B, LPR1, AT1G23150, AT1G23330, AOR, AT1G23750, FH4, AT1G24230, AT1G24240, EMB2421, AT1G24650, AT1G26761, EXPA10, AT1G26800, AT1G26850, AT1G26970, GSTU13, AT1G06063, AT1G06067, AT1G27280, AT1G27300, TAF4B, AT1G28070,
SCPL45, PUP1, AT1G28260, AT1G28265, AT1G28590, AT1G28650, AT1G28680, AT1G28690, AT1G29560, AT1G29600, AT1G29950, AT1G29980, GA2OX2, AT1G30280, AT1G30282, AT1G30320, NF-YA7, AT1G30860, VSR6, PSAF, AT1G31450, AT1G31790, CYP97A3, AT1G06453, AT1G31835,
AT1G31840, AT1G31850, BRX, AT1G32190, PKp3, AT1G32700, AT1G33030, NACA5, AT1G33350, AT1G33360, GXMT1, AT1G33970, UPF3, AT1G36280, AT1G07157, AT1G07167, AT1G07173, AT1G43605, AT1G44810, AT1G45231, Lhca5, RHL1, AT1G49050, AT1G49140, AT1G49150,
AT1G49560, AT1G49610, ICK5, AT1G49740, AT1G50280, AT1G50410, AT1G50590, POLGAMMA2, bHLH115, AT1G51120, UCN, AT1G51210, AT1G07733, AT1G07737, AT1G51400, AT1G51402, AT1G51538, IAA18, AT1G52565, AT1G52820, GPCR, AT1G52930, DD11, AtNug2, AT1G53060,
AT1G53070, TCP3, ABCG10, AT1G53345, AT1G53350, MSL4, AT1G53560, PME1, AT1G54095, NEK1, AT1G55550, BRL1, AT1G55690, AT1G55917, SERAT2;1, AT1G55960, AT1G56165, NF-YC2, DI19, AT1G56290, MYB50, AT1G57630, BCA6, RXF26, ZCF37,
EMB3108, AT1G60000, NAT7, AT1G60160, VPS34, DRP4C, AT1G60590, IRT3, AT1G61050, MLO6, AT1G08393, AT1G61600, AT1G61610, AT1G61667, GPT2, AT1G62320, ddf2, RBL2, AT1G63210, AT1G63240, AT1G63250, AT1G63340, AT1G63522, AT1G63530, AT1G63720,
AT1G63820, AT1G64010, AT1G64020, AT1G64355, AT1G64380, AT1G64680, CDI, AT1G08743, AT1G65210, AT1G65900, AT1G65920, AT1G66110, TMK1, WRKY67, ABO3, AT1G66830, DIN9, AT1G67120, AT1G08947, AT1G67600, HPR, BPC3, AT1G68238, IDA, AT1G68770,
AT1G68780, AT1G68920, PDCB4, EXPA1, AGL94, AT1G09077, AT1G69610, ATHB13, AT1G69790, AT1G70185, AT1G70190, TBL27, AT1G70420, AT1G70550, GH9B1, AT1G70780, AT1G09247, AT1G71420, AT1G71430, AT1G71528, AT1G71690, AT1G71870, AT1G71950, ABCG25, dNK,
TFIIIA, PATL1, EXO70D1, AT1G72510, AT1G09327, AT1G72600, AT1G72890, AT1G09363, AT1G73020, VPS46.2, AT1G73050, LPA3, AT1G73340, AT1G73430, AT1G73480, PIN1, AT1G73700, AT1G74205, GDPD5, MIR415, AT1G74458, RKD2, AT1G74830, NdhO, AT1G75000,
LPAT4, TLP-3, AT1G75050, AT1G75060, AT1G75360, BLH3, AT1G09553, UBC16, AT1G75580, AT1G75730, AT1G75800, SMT3, AT1G09623, AT1G76360, AT1G76450, AT1G76520, AT1G76590, AT1G76640, OPR2, AT1G09647, AT1G09667, TY1, AT1G76770, AT1G76780, IGMT5,
AT1G76820, AT1G09697, AT1G09703, AT1G77100, AT1G77330, AT1G77500, AT1G77660, AT1G09753, PPK1, AT1G78060, SNRK2-8, ATGA2OX1, AT1G78530, BEH4, ECT8, AT1G79300, MC7, AT1G80120, AT1G80150, AT1G09983, WRKY66, PLMT, AT1G80865, EMB3111, AT2G01540,
BRL2, AT2G02030, AT2G04175, EXPA15, AT2G03260, AT2G03310, AT2G03320, bZIP48, AT2G04039, AT2G04137, IBR5, AT2G04650, APC2, AT2G05790, AT2G09970, AT2G09990, AT2G15760, AT2G16660, MYB7, AT2G17000, AT2G17043, AT2G06975, AT2G17525, TRM26, bZIP2,
AT2G07055, AT2G18220, SYP112, AT2G18465, GGPS4, AT2G18890, TET2, HBT, AT2G20030, U2.13, AT2G20495, TIM44-1, AT2G20515, SUR1, AT2G20780, AT2G20784, ERF53, AT2G21120, AT2G21130, AT2G07375, AT2G07385, AT2G21350, AT2G21360, AT2G21430, AT2G21530,
AT2G21560, GRP7, AT2G21670, AT2G21680, EC1.2, AT2G22200, AT2G22280, RABH1d, AT2G22420, P4H13, AT2G23300, AT2G23321, LYK4, PUP5, ALDH11A3, UBP19, AT2G24960, AT2G25010, AT2G25130, AT2G25460, MOT1, ER, AT2G26450, AT2G27270, AT2G27650,
AT2G08255, NCRK, SYD, AT2G29065, AT2G29620, PHT4;1, ELF4-L1, KT1, ATCHX13, AT2G30530, AT2G31240, AT2G31740, CVL1, AT2G32310, AP4.3A, RLP24, AT2G33090, AT2G33180, AT2G33190, YUC7, XID, AT2G33250, AT2G33300, scpl46, PHO2,
ETT, AT2G34150, MEE20, AT2G34224, AT2G34230, AT2G34238, AT2G34240, AT2G34270, AT2G34325, AT2G34510, ATGA2OX3, ABCC2, AIR9, ACD11, AT2G34890, AT2G08695, CAT5, AT2G34970, bZIP16, AT2G35540, BPC7, AT2G35615, AT2G35760, EDA12, AT2G36470,
RPL24A, AT2G36630, AT2G36895, AT2G36980, RIP2, ALS3, AT2G37440, RLK, AT2G37910, AT2G38090, AUX1, AT2G08960, DREB19, AT2G38350, PRA1.B4, AT2G38365, AT2G08965, WRKY33, CIPK22, AT2G39210, PLP6, AT2G39360, MAKR4, AT2G39390, AT2G39400,
EXPA4, RTFL8, AT2G40095, TBL33, ETG1, AT2G40570, AT2G09165, AT2G40710, AT2G40711, UBP5, AT2G40935, RPB5D, AT2G41640, AT2G41970, AT2G41980, AT2G42190, AT2G09350, FBH4, AT2G42450, AT2G42760, IPMI2, AT2G43230, MSS3, IQD14, AT2G43720,
AT2G09505, UGT74F1, ARL, AT2G44230, AT2G09515, ROL5, AT2G09525, AT2G44600, CKB4, ARAC9, CYCP4;1, AT2G09540, AT2G09545, AT2G44798, AT2G45040, AT2G45120, HAM1, CRR4, FLA8, GRF9, AT2G45520, AT2G45530, AT2G09660, AT2G45730, PEX11D,
PLIM2a, AT2G45810, AT2G45850, ROPGEF4, AT2G46060, KPHMT1, AT2G46120, WRKY43, AT2G46200, SLD2, AT2G46250, GBF3, AT2G46308, CRF5, SDH8, WRKY46, CNGC3, AT2G46455, AT2G46460, CB5-C, CYP78A6, AT2G46670, AT2G46735, AT2G46780, AT2G46850,
AT2G46940, AT2G09775, ABCB4, AT2G47010, AT2G47440, ALG3, TSPO, AT2G47890, RP2, AT3G01210, CYP38, CDC48C, AT3G01980, ACR6, AT3G02125, AT3G02270, AT3G02420, AT3G02430, AT3G02555, AT3G02560, MEE31, AT3G02645, AT3G02650, AT3G02770, IPP2,
AT3G03440, AT3G01275, AT3G01285, EDA5, AT3G03680, UNE7, AT3G03726, MS2, AT3G03790, AT3G04010, AT3G04200, AT3G04310, WRKY39, AT3G04760, MIR167c, RBK2, AT3G05160, AT3G05320, AT3G05610, AT3G05937, TBL10, AT3G06085, AT3G06130, AT3G06270, GATA15,
AT3G06868, AT3G06870, AT3G06880, AT3G07340, RABA5b, AT3G07700, AT3G09032, AT3G09310, AT3G09330, AT3G02195, AT3G09340, Fes1A, AT3G09480, AT3G09490, AT3G09580, AT3G09585, AT3G09590, AT3G09595, AT3G09720, AT3G09730, AT3G09870, ATB' BETA, AT3G10250, AT3G10320, CYP77A6,
MES17, AT3G11370, AT3G13070, AT3G13075, ABCC3, AT3G13510, AT3G13590, BGAL1, NAP1;4, HSP60-3A, RSH2, AT3G14200, AT3G02895, AT3G14490, CYP72A8, AT3G02995, SWEET2, MSL5, PPC3, TTL2, CUC1, AT3G03095, AT3G03105, MT3, AT3G15720,
AT3G15760, ROPGEF13, AT3G16270, PAP1, UGT88A1, AT3G16600, AT3G16850, AT3G17030, GPK1, IAA31, YSL5, AT3G17710, BGLU43, EMB1270, AT3G18120, LST8-1, AT3G18600, ETP2, LARP6c, KRP6, PUT5, AT3G19560, AT3G03835, AT3G19565, AT3G19810,
AT3G03905, NTMC2T5.2, PRP40C, AT3G19850, CYP705A20, AT3G20370, AT3G20380, RTL2, AT3G20430, AT3G21140, BBX32, 4CL2, AT3G21295, AT3G21330, AT3G21390, ABCI12, AT3G21755, HYR1, AT3G22100, POP2, AOX1B, AT3G22410, AT3G22550, AT3G22810, AT3G22850,
ERF1, CYN, AT3G23540, SAHH2, MYB305, AT3G24460, AT3G24600, AGC2-1, AT3G25400, AT3G04915, AT3G25570, AT3G25590, CRF11, CYP71B20, CYP71B3, CYP71B4, AT3G26580, CCB1, AT3G26750, PES2, AT3G26934, AT3G27610, AT3G28040, UMAMIT41, MIR5997,
AT3G28560, AT3G28850, AT3G05695, CM1, AT3G29300, AT3G29330, AT3G44785, AT3G44790, AT3G44940, AT3G45430, AT3G45730, AT3G45950, AT3G45955, AT3G46110, AT3G07365, HSP17.4, AT3G46770, ASN1, AT3G47490, AT3G47590, AT3G48343, AT3G07935, AT3G48346, CEP3, BT2,
AT3G48820, AT3G48830, AT3G50210, AT3G50280, OBP1, AT3G50650, AT3G50840, AT3G51410, AT3G51670, IMK2, ZPR3, VPS37-1, LUT1, AT3G53190, CYP71B30P, AT3G53310, AT3G53380, PIP2A, AT3G08340, LOG4, AT3G54120, AT3G54390, SRS6, AT3G54740, AT3G54830,
EXPA16, U5.1b, SUE4, ESK1, CSLA14, AT3G56010, AT3G56320, ALPHA-SNAP1, AT3G57380, AGL18, AT3G57640, U2.2, AT3G09105, AT3G58193, AT3G58196, AT3G58270, AT3G58290, AT3G58300, AT3G58470, AT3G58480, SPP1, IPMI1, AT3G59000, TT12, AT3G59270,
AT3G59330, AT3G59480, AT3G59580, IQD13, AT3G59695, HLECRK, ARGOS, AT3G59980, QWRF6, ABCC9, AT3G60580, AT3G60590, AT3G60690, ZPR2, AT3G09575, PLIM2c, AT3G61240, AT3G61300, SYP73, AT3G09705, AT3G61750, CYP78A9, ABCB21, AT3G62270, AT3G62510,
AT3G63095, AT3G63290, AT3G63340, AT-HSFA7B, HAM3, PIP1;4, BSK3, iqd17, ECA2, AT4G00905, AT4G00925, CIP4.1, AT4G03785, MEE47, CRK41, PYL7, WRKY22, AT4G01330, TIP1;3, PPa5, NTM1, AT4G01575, AT4G03895, AT4G01610, AT4G01640,
AT4G01810, STS, PIT1, AT4G02210, AT4G02220, SUS3, SAG21, MIR2936, AT4G02410, AT4G02650, NET1C, GA1, FAF1, AT4G02950, AT4G03010, AT4G03150, NET3B, GRH1, XTH9, AT4G03420, AT4G03635, MYB6, AT4G09780, AT4G09784, AT4G09965,
AT4G09970, ATSPS4F, AT4G10390, AT4G10500, OPT7, AT4G10820, HMGS, BAT5, AHL1, AT4G12190, AT4G12690, AT4G13710, RLP47, AT4G06145, AT4G13885, AT4G13990, AT4G14104, AT4G14105, IQD19, UGT84A1, AT4G15765, AT4G15770, RR2, AT4G06395, AT4G16410,
AT4G16610, UMAMIT8, AT4G16640, PSD1, AT4G16710, AT4G16750, HB-2, AT4G16790, AT4G17210, AT4G17900, AT4G17990, AT4G18110, AT4G06845, IRX1, HSF A4A, NIP1;2, VPS25, AT4G19220, CYP707A1, EMB3006, AT4G19360, AT4G19975, GSO1, AT4G20160, AT4G20320,
AT4G20460, AT4G20470, EMB3131, AT4G20790, AT4G20840, AT4G06980, AT4G21063, AT4G21065, AT4G21215, AT4G21630, AT4G21640, AT4G21650, NRT1.8, AT4G21700, PRXR1, RHS14, AT4G22217, AT4G22265, AT4G22370, AT4G22380, APT3, TPPG, AT4G22730, LDOX, PGR5-LIKE A,
ESP, AT4G23030, CRK8, EP1, CRK10, CRK11, CRK12, CRK15, AT4G23340, AT4G23780, TBL24, CHLM, AT4G25170, AT4G25330, GA20OX1, AT4G25433, CBF1, ACYB-2, AT4G25580, ABCG4, PUM6, AT4G25885, NFU3, AT4G25940, MEK1,
ABI1, RPS2, PFK3, AT4G26288, AT4G26290, AT4G26540, AT4G07665, AT4G26580, AT4G26582, AT4G07785, COBL11, WES1, CBSX5, HSP21, AT4G07895, OPT6, AT4G27852, MEB1, PYL10, AT4G28005, AT4G28010, AT4G28025, AT4G28085, AT4G08005, RMA2,
AT4G28350, AAC3, A7, AT4G28430, ABCB23, AT4G28706, AT4G28890, PAP2, ADS1, AT4G29200, GGT4, PLA2-GAMMA, AT4G30060, AT4G30400, AT4G30490, AT4G30620, AT4G30630, AT4G31000, AT4G31230, CYP83B1, AT4G31650, WIN2, AT4G31760, ENODL15, PGR3,
SD2-5, GATA9, AT4G32920, CBL10, AT4G33150, AT4G33905, AT4G34215, AT4G09005, AT4G34480, CIB1, AT4G34540, GBF6, SQS2, AT4G34730, MYB32, AT4G35070, AT4G35110, AT4G09105, AT4G35140, AT4G09125, LOG5, WOX13, NTL9, AT4G35655, AT4G35680,
AT4G35685, AT4G09240, AT4G36050, bHLH11, GATA7, MPK14, AT4G09315, AT4G09325, AT4G36470, SFH12, BEE2, ATU2AF65A, AT4G36700, HOS3-1, AT4G36860, MAP1D, MES9, AT4G37235, AT4G37250, MEE59, CYP81D8, HLS1, HKL3, SHM1, AT4G38050,
AT4G38090, AT4G38092, HD1, AT4G38140, PLC1, AT4G38670, FBA2, AT4G09825, SEC14, AT4G39190, AT4G39320, AT4G39520, AT4G39530, SK2, AT4G39780, AT4G39830, AT4G40000, AT5G01050, AT5G01200, AT5G01210, AT5G01215, AT5G00745, LAX1, AT5G01305, APTX,
AT5G00765, AT5G01350, AIRP2, AT5G02170, PCS1, AT5G02230, EXPA9, PLL2, Cand6, AT5G02980, AT5G00905, CPUORF47, EIN2, AT5G03350, AT5G03360, AT5G03620, AT5G03640, TRM28, ATCSLA09, AT5G03980, AT5G03990, AT5G04020, GLU1, PKS4, AT5G04310,
CYP77A4, AT5G05220, AT5G05230, AT5G05330, AT5G05365, AT5G05480, SYN1, AT5G05890, AT5G05990, EIF3G2, AT5G01265, AT5G06520, CYP93D1, AT5G07090, AT5G07170, BAG3, PMSR2, AT5G07620, AT5G07650, SMC6A, NAC080, AT5G08305, ATSTE14B, AGAL2, AT5G09315,
AT5G09460, PELPK2, AT5G09711, BXL3, ABCF2, RING1, RBK1, SYTD, AT5G11140, AT5G11250, HY5, AT5G11360, AT5G11370, AT5G01925, AT5G12050, AT5G12220, AT5G12950, AT5G12960, EXO70C1, AT5G13380, ABO1, CYL1, AT5G13770, AT5G02155, AT5G14370,
AT5G14890, LNG1, AT5G15581, AT5G15700, AT5G15710, AT5G15780, AT5G02445, AT5G15790, CRS1, AT5G16720, AER, AT5G17590, AT5G17760, AT5G17780, CAX7, PSRP6, AT5G02855, AT5G18015, AT5G18085, AT5G18090, PGSIP6, AT5G18650, NSH3, NSH5, AT5G19090,
AT5G19190, MSL9, AT5G19570, AT5G19740, MGD2, CHR42, CSLA02, AT5G22920, AT5G22930, VPS24.1, SCPL34, AT5G23240, AT5G23680, AT5G23690, RUP2, AT5G23930, AT5G24165, AT5G03975, AT5G25440, AT5G25450, AT5G03985, MAKR1, AT5G26670, AGL101, AT5G04365,
AGL54, NHX1, SFP2, WPP3, AT5G27945, AT5G04785, AT5G05445, AT5G37340, AT5G37350, AT5G37440, GSR 1, AT5G37750, AT5G37760, AT5G05665, AT5G38250, AT5G05785, BR6OX1, AGL81, AT5G39785, AT5G39850, AT5G40090, AT5G40100, AT5G06065, AT5G40460, AT5G41071,
NAC095, AT5G41380, AT5G41620, AT5G06185, AT5G41730, AT5G41750, RGTA2, RPN12b, AT5G42050, AT5G42720, AT5G42830, AT5G43190, AGO10, AT5G44300, AT5G44350, DUR, AT5G06615, AT5G44590, AT5G44690, GSO2, AT5G44820, AT5G44900, AT5G45310, CYP707A3, AT5G45720,
CIPK19, NUDT11, FLS2, AT5G46710, AT5G47460, UMAMIT7, AT5G47950, AT5G48830, AT5G48835, AT5G48900, GATA16, TBL4, AT5G49860, EMB3141, AT5G51055, AT5G51420, AT5G51530, AT5G51540, AT5G51670, GA20OX2, IMPA-8, AT5G52030, AT5G52050, HDG7, AT5G52545,
AT5G52547, RKD4, AT5G53220, SDG29, OPT8, AT5G53590, AT5G53670, AT5G53680, AT5G53700, AT5G53710, AT5G53750, AT5G53770, AT5G53900, TAT7, AT5G54050, OMT1, AT5G54550, GAUT12, MYB120, MAPKKK15, PPX2, AT5G55320, AT5G55340, AT5G55380, AT5G55600,
AT5G55610, AT5G55680, Tic20-V, AT5G55720, AT5G55950, AT5G56040, AT5G56160, EXPA14, Cpn60beta3, BGAL4, PSD2, AT5G57230, AT5G57480, AT5G08715, TCH4, AT5G08725, CIPK21, AT5G57640, GDU3, DGK4, AT5G57700, AT5G57720, CER3, AT5G57887, AT5G58000,
LRL3, AT5G58020, AT5G58150, AT5G58160, TRM31, AT5G58640, AT5G59050, AT5G59170, AT5G59610, AT5G59600, EXO70H7, AT5G60520, REV, CYP89A3, AT5G61340, AT5G09000, AT5G09005, AT5G61445, AT5G61540, AT5G09015, AT5G61550, AT5G61570, AT5G61630, PMSR1, AT5G61750,
AT5G61800, APO3, AT5G61940, SLK2, BAG2, AT5G62140, AT5G62150, ERL1, GSTU9, AT5G62760, AT5G62770, AT5G62840, MIR420, AT5G62960, AT5G62970, U6.2, AT5G63060, AT5G63063, AT5G09145, AT5G63087, AT5G63410, PSAN, XYL4, BST1, AT5G65130,
TPPJ, AT5G65220, AT5G65260, RABA4a, AT5G65613, bHLH093, CGR3, AT5G66050, AT5G66080, AT5G66090, AT5G66270, GMD1, AT5G66330, AT5G66335, AT5G66340, AT5G66440, AT5G67040, AT5G67140, IRX15-L, AT5G09865, CYP81G1, CGLD27, AT5G67550, DCL1, AT1G03993,
AT1G01240, AT1G02350, ABCB11, AT1G02705, AT1G02710, CEL2, AT1G04680, SPS3F, PDIL2-2, AT1G05060, AT1G05615, URH2, SKIP16, AT1G06120, MAPKKK13, AT1G04593, TRFL2, TPST, AT1G04657, AT1G08610, PKDM7D, AT1G09157, AT1G09400, AT1G09410, AT1G04713,
AT1G09890, AT1G09900, AT1G10790, AT1G11170, LRX1, FMO GS-OX5, AT1G12845, AT1G13000, AT1G13010, AT1G13520, AT1G13820, AT1G14160, AT1G05077, APK2A, AT1G14390, AT1G14650, AT1G16500, AT1G16750, AT1G16960, AT1G17230, AT1G17330, AT1G17430, AT1G05357, EBS5, AT1G19020,
AT1G19025, AT1G19660, AT1G21520, PUM8, AT1G22460, PATL2, AT1G24095, AT1G24130, AT1G24250, AT1G05993, AT1G05997, Cpn60beta4, SNOR95, AT1G26235, AT1G27110, GSTU14, AT1G27150, AT1G06073, WAVE2, AT1G30800, SUF4, AT1G30972, SAMBA, AT1G33220, AT1G33700,
PUM10, AT1G06947, AT1G06953, AT1G36070, AT1G43000, AT1G43600, AT1G07177, AT1G43610, AT1G43810, AT1G45110, AT1G45545, AT1G46984, AT1G47130, AT1G47530, AT1G48150, CHR18, AT1G48315, ENODL6, AT1G48950, SCL3, AT1G50830, AT1G07707, AT1G51080, AT1G51410, AT1G51670,
AT1G51745, AT1G51860, AT1G52630, AT1G52770, AT1G52810, CKS, AT1G53010, AT1G53935, GLIP2, NF-YA5, AT1G55365, NDF5, AT1G55630, PRA1.G1, PSAG, AT1G55673, ZIP11, AT1G55915, ERD2, AT1G57610, AT1G58420, AT1G59725, AGL55, HT1, AT1G62530,
AT1G62780, AT1G62870, GSR2, WRKY64, AT1G66940, AT1G67855, AT1G67856, AT1G67880, POD1, TKPR2, AT1G09003, PAN, AT1G68710, AT1G09017, AT1G68877, bZIP, AFP1, AT1G70000, FH8, AT1G09187, AT1G70505, AT1G70820, AT1G72125, CAD1, AT1G72690,
HTH, AT1G09407, AT1G73710, PUR4, HSP101, AT1G74320, AT1G74460, AT1G74470, AT1G74490, NRP1, AT1G74570, AT1G74580, ARC3, AT1G75090, AT1G75260, AT1G76370, CP12-3, AT1G76570, AT1G76994, AT1G77260, AT1G77270, AAP3, AT1G77730, PIP5K2, AT1G77930,
TPPB, AT1G78230, AT1G78990, AT1G78995, NHX6, AT1G80315, AT1G80570, NRAMP1, CLE16, AT2G01870, AT2G04145, ATMAP65-6, AT2G02890, AT2G02900, UPS2, UPS1, EMB2761, SCPL43, AT2G13660, AT2G13665, AT2G14660, AT2G15440, EMB2762, TAF14, MEE16,
AT2G18830, ALE2, AT2G22080, AT2G25355, AT2G25610, AT2G25625, ftsh4, HSFA2, IQD6, AT2G27402, AT2G27590, FRA8, EXO70H8, GSTU1, LAC3, WRKY25, AT2G30960, ASP1, JAZ7, AT2G35360, GDCH, AT2G35680, ACX5, NF-YB8, EXP3,
ChlAKR, AT2G39690, AT2G40230, AT2G09155, AT2G40450, AT2G40520, BHLH100, AT2G41330, AT2G42320, AT2G42520, AT2G42730, RPL16A, AT2G42885, PAO2, SSI2, OASB, AT2G43760, AT2G44130, AT2G44290, AT2G44578, DL1D, AHG11, AT2G45243, AT2G45245, AT2G45250,
GolS1, DUF6, UNE5, ABCC4, AT3G01030, VMA10, AT3G01400, AT3G01570, AT3G01572, AT3G01620, AT3G01630, AT3G01690, LNG2, AT3G02220, AT3G02290, GASA5, VGT1, CYP89A9, SYP131, AT3G03870, GDH3, AT3G05220, AT3G05390, AT3G01675, ATG8H,
AT3G06590, AT3G01885, AT3G06750, AT3G06840, AT3G08570, AT3G08870, AT3G08880, AT3G09540, AT3G09550, PUM4, SDP6, ATE2, AT3G11250, AT3G12100, ACT11, TRFL9, PGK1, AT3G02605, BRG3, AT3G13740, AT3G02825, NF-YA6, AT3G02925, AT3G02935, RTFL10,
AT3G14520, NTMC2T6.2, AT3G14595, AT3G15110, AT3G15111, AT3G15420, AT3G15430, AT3G15548, AT3G15550, AT3G15800, MFP1, AT3G16010, RABG3c, PAB6, DEG12, AT3G16552, AT3G16555, AT3G17270, AT3G18770, AT3G18800, AT3G18840, AT3G20170, NADK1, UGT84A2, CERK1,
AT3G21670, AT3G22290, WNK2, AT3G22700, AT3G23080, ETR2, FAO3, AT3G23570, RNR2A, AT3G26085, CYP71B17, CYP71B19, CYP71B23, AT3G27415, AT3G27416, GATL10, ABCB15, AT3G05655, PME31, CHR38, AT3G44610, ACT12, AT3G48390, AT3G49155, AT3G49400,
AT3G49410, AT3G49790, AT3G50270, AT3G51280, MIR171a, IQD20, YLS2, AT3G51500, AT3G51510, DGAT2, AT3G51890, HSFA7A, AT3G52330, SPP2, AT3G53170, NodGS, AtCDC48B, WRI1, AT3G54510, AT3G54570, BME3, LHCA1, pPLAIIIbeta, AT3G55840, CYP94D2,
AT3G56880, AGL16, AT3G57680, AT3G57960, AT3G58820, SK13, SK5, AT3G60050, AT3G60060, ATL4, UCC3, AT3G09495, FLA10, AT3G60910, AT3G60966, AT3G61035, AT3G61160, AT3G61410, AT3G61490, CRF6, AT3G61950, ABCC14, AT4G00200, AT4G00342, AT4G00350,
AT4G00700, AT4G00780, AT4G00840, GIF3, MGP4, AT4G01930, AT4G01935, SAR2, AT4G02090, UNE12, AT4G04215, AT4G05260, AT4G05085, AT4G05310, AT4G05380, PUM11, AT4G10305, HKT1, CRF1, AT4G11630, AT4G11910, AT4G13070, MEE48, AT4G06175, AT4G14090,
AT4G14096, ARPC4, AT4G14620, AT4G14740, OFP11, SECE1, AT4G06300, BBX9, AT4G15430, U4atac, AT4G16155, ATOEP16-2, ECHIA, TIP2;2, AT4G17470, AT4G18570, AT4G18740, DOT4, KUP9, AT4G20100, VSR7, DOF4.4, FBS2, AT4G21515, AT4G22030,
AT4G22170, KT2/3, AT4G22620, AT4G22630, UTR2, EMB1290, AT4G23493, AT4G24130, AT4G25800, AT4G26830, SUMO1, ACO2, AT4G27290, BGLU10, AT4G07985, AT4G28100, AT4G28162, AT4G28170, RIC7, AT4G28570, AT4G28740, AT4G28790, AT4G30090, AT4G30470, AT4G31830,
Phox4, AT4G32080, AT4G32480, FLDH, AT4G33740, OST1, CCoAOMT1, AT4G34500, KCS17, XDH2, AT4G34910, AT4G34950, AT4G35220, DAZ2, AT4G09145, TMT2, AT4G35840, AT4G36000, AT4G36195, ALDH3F1, AT4G37030, AT4G37409, AT4G37420, AT4G09575, AT4G09605,
AT4G37690, AT4G38010, AT4G38020, AT4G38225, AT4G38280, AT4G09765, CCR1, AT4G39280, AT4G39290, AT4G39300, AKN2, AT4G40070, AT5G01280, AT5G01750, SR1, MAN6, AT5G02180, AT5G00825, AT5G02220, AT5G02660, AT5G03495, AT5G03500, AT5G03745, AT5G03750, SDP1,
AT5G04060, NAC077, AT5G04500, AT5G01115, AT5G05800, AT5G05900, ROPGEF5, AT5G01135, AT5G06040, SDG38, AT5G06750, AT5G06755, LEA4-5, SNX2b, LAC13, ERL2, AT5G07870, AT5G09430, EMB2107, AT5G09910, AT5G10890, APT5, AT5G11730, MSL10, AT5G12440,
AT5G12460, AT5G13360, AT5G13660, TBP1, AT5G14390, AT5G14440, AT5G14450, AT5G14970, GAUT14, SP1L4, GEX3, AT5G16380, AT5G17370, AT5G17650, VDD, AT5G18005, AT5G18220, AT5G18250, AT5G18430, NUFIP, AT5G18475, AT5G18850, AT5G20050, AT5G03135, EFR,
EIL2, AT5G22320, AT5G23430, AT5G23970, YSL2, GDU5, AT5G25050, AT5G25820, AT5G04175, GATA23, DPD1, AGL39, AT5G27220, WRKY74, CAC2, CCB3, PP2C74, AT5G38300, AT5G05765, AT5G38490, AT5G38865, AT5G39865, AT5G40030, AT5G40970, AT5G40980,
GDPD2, BG_PPAP, AT5G42325, AT5G42510, BPC6, AT5G42910, AT5G43150, AT5G44080, AT5G44250, AT5G44490, AT5G44760, AT5G45670, AT5G45780, LIL3:2, BI1, AT5G47229, ERF5, HAT2, AT5G47510, AT5G47570, AT5G47600, AT5G47610, ELP1, GLR1.3, HINT3,
AT5G07205, AT5G48710, AT5G49100, AT5G49430, AT5G49435, AT5G50150, AT5G50180, AT5G51260, MAKR5, AT5G52890, AGP22, AT5G07985, PMEPCRF, ENODL1, DFL1, AT5G55410, AT5G55650, AT5G55670, CRR21, SRT1, UBC30, AT5G56770, AT5G56820, AT5G57570, COL5,
AT5G57670, AT5G57760, AT5G58680, cPT5, AT5G59020, AT5G08920, AT5G59450, MYB59, AT5G60060, AT5G60130, AT5G60140, TET4, AT5G60980, AT5G61100, AT5G61120, AT5G61360, AT5G62260, ARI14, ARI15, DGK2, AAP4, AT5G64480, EC1.5, GAMMA CA3, AT5G66520,
AT5G09635, AT5G66900, sks17, NPY3, AT5G09955, PDH-E1 ALPHA, AT1G01453, PIPK11, LEA14, AT1G02380, AT1G02575, EIF2 GAMMA, PFA-DSP1, MAPKKK18, AT1G04353, AT1G05220, AT1G05240, chr31, RTM1, CAT9, EMB1444, NDA1, AT1G07450, AT1G07460, AT1G07690,
AT1G07850, AT1G08035, H2AXA, AT1G08890, ERD6, AT1G09190, AT1G09310, AT1G09370, PIF3, AT1G10410, AT1G04803, AT1G10530, AT1G04853, CXXS1, AT1G04887, AT1G12490, HPR3, LPLAT1, AT1G12650, AT1G12990, AT1G13230, MIR830, AT1G14200, AT1G14205, AT1G14686,
AT1G14990, scpl50, AT1G15060, LPP2, NF-YA8, AT1G18310, AT1G18320, MYB51, PDCB3, AT1G18660, AT1G18990, AT1G19860, AT1G05547, ASG5, SUC2, MDP40, AT1G24270, G6PD3, NFD2, AT1G26208, AT1G26218, AT1G26220, AT1G26225, AT1G26540, AT1G26550,
AT1G26680, AT1G26790, AtHB23, AT1G27200, AT1G27470, AT1G27480, PUB45, AT1G28180, AT1G28350, AT1G28610, COR413IM1, AT1G29740, AT1G30260, AT1G30820, AT1G31940, MIR5654, MIR400, AT1G32583, CYP94D1, AT1G34750, PUM9, AT1G48750, AT1G51380, MNS1, ZML2,
4CL1, IQD27, AR791, AT1G52560, AT1G53180, AT1G53380, AT1G07897, AT1G53540, AT1G54215, AT1G54310, AT1G55200, AAE18, AT1G55450, AT1G55460, AT1G55930, PUP18, CB5LP, AT1G61900, TLP4, CPK19, AT1G62480, LDL1, LPLAT2, AT1G63570, AT1G64065,
GH9C2, AT1G65130, AT1G65140, AT1G65484, RK1, AT1G08857, AT1G08867, AT1G66930, AT1G67050, SWEETIE, AT1G67900, AT1G68110, AT1G08997, AT1G68580, AT1G68700, AT1G68845, AT1G68960, NAP, AT1G69523, SHW1, AT1G70500, CRK2, CRK3, AOAT2, MMZ2,
AT1G70750, AT1G71150, AT1G72010, AT1G72110, AT1G72120, ERF73, AT1G73650, FUT3, AT1G74630, EDS16, AT1G74770, PUP15, AT1G75530, AT1G75560, AT1G75570, AT1G75960, AT1G76440, SOB3, AT1G76720, AT1G77250, AT1G77580, GSTU23, AT1G78930, BAC2, PTAC17,
AT1G80745, AT2G02061, AT2G03505, AT2G06025, AT2G14910, AT2G17170, AT2G17280, AT2G17320, AT2G19790, PIA1, AT2G20635, LLG2, AT2G20710, AT2G23060, AT2G23520, sks16, AT2G23780, ENODL14, CLPB4, AT2G25200, SPIK, AR781, BAS1, AT2G26750, CYP705A9,
AT2G27500, AT2G27630, OEP16-1, CYP5, AT2G31010, AT2G32550, AT2G33680, AT2G34380, AT2G35200, AT2G36410, AT2G37880, AGT3, AT2G38970, AT2G39420, HEME2, MIR156j, OEP16-3, AT2G09365, AT2G42940, AT2G42950, BGLU17, cycp3;1, CYP76C3, AT2G45610, AT2G45620,
DTA2, AT2G09700, AT2G09705, AT2G46620, PRR9, AT2G46995, MIR408, SDR5, AT2G47150, DIM1A, AT2G47500, AT2G47740, SETH6, AT3G01435, PnsL3, AT3G01750, PFA-DSP3, AT3G03550, AT3G03770, RPSAb, ACP1, AT3G05155, ERCC1, AT3G05410, NF-YA2,
AT3G05770, AT3G05932, AT3G05935, AT3G05936, AT3G06035, AT3G06280, AT3G06340, AT3G06440, MORF3, MFP2, AT3G01935, AT3G07195, AT3G07250, AT3G07320, NS2, AT3G01995, AT3G07510, AT3G07900, AT3G09035, PTAC13, MDHAR, AT3G09950, AT3G10090, AT3G10310, AT3G10910,
AT3G11850, AT3G12340, AT3G12345, SULTR4;2, AT3G12540, NANA, AT3G13275, AT3G13277, AT3G13820, AT3G13910, AT3G13940, AT3G02855, HAOX1, AT3G14140, AT3G15280, AT3G15290, AT3G15351, AT3G15356, AT3G15460, AT3G16180, RALF23, GLN1.3, AT3G17890, AT3G18050, 4CL5,
AT3G21490, AT3G22150, AT3G04265, AT3G22350, SOL1, EDA6, AT3G23460, AT3G23880, AT3G04615, ING1, AT3G24020, AT3G25030, FaTA, AT3G25460, AT3G25470, AT3G26070, AT3G26490, AT3G26910, AT3G27330, AT3G27340, AT3G28320, AT3G28450, AT3G45230, AT3G45680, AT3G07505,
MIR5651, TIP5;1, AT3G07895, AT3G48200, MIR861, REF6, AT3G48460, NAC062, AT3G49540, AT3G51710, AT3G51930, PAD4, AT3G52800, AT3G52960, MYB27, UMAMIT6, AT3G53390, PPa4, AT3G53690, MEE40, Fes1B, AT3G53980, PTR1, PHT1;7, AT3G08425,
AT3G54790, AT3G54800, AT3G54910, PMR6, PDE329, PPL1, PHIP1, AT3G56080, PSRP5, AT3G56920, AT3G57100, AT3G57110, SDP1-LIKE, OTP84, AT3G57440, AT3G59080, AT3G59210, PRN, AT3G59300, AT3G59350, AT3G60070, AT3G60075, AT3G60760, AT3G09525, AT3G09545,
ABCC15, AT3G60975, AT3G61100, AT3G61105, RS27A, AT3G62040, RR20, AT3G62735, BGLU7, ATGSTF13, AT3G09905, CSP41A, AT3G63215, FKD1, ROPGEF3, AT4G00889, AT4G03845, AT4G01780, AT4G01910, AT4G01915, AT4G02170, GH9B13, AT4G02715, AT4G02725, AT4G02940,
SRF3, CRK40, CSLC12, AT4G08555, AT4G09432, AT4G10010, AT4G10360, AT4G10695, AT4G11300, AT4G11410, CRK31, ARCK1, AT4G13130, AT4G13500, AMT1;1, AT4G13615, HCD1, AT4G15260, AT4G16470, AT4G16475, AT4G16855, AT4G17670, AT4G17740, HSF1, AT4G17760,
PUP6, KAT2, AT4G19400, AT4G19460, AAH, CRK27, AT4G21240, PUB8, CPL1, AT4G22758, ACR7, CRK13, CRK22, AT4G23770, TRE1, GRF8, AT4G24780, AT4G25210, SKS1, CBF2, AT4G07395, DREB1A, XTR6, AT4G25835, CIL,
FIM1, AT4G26980, AT4G27480, AT4G27660, MTM1, AT4G28150, PSB28, AT4G28670, AT4G29240, AT4G29548, AT4G29550, AT4G29920, AT4G29960, DGK7, AT4G31620, AT4G31660, AT4G31715, AT4G32340, AT4G33130, AT4G33140, AT4G08785, ADR1-L1, AT4G33310, AT4G34070, AT4G34071,
BLH6, AT4G35025, AT4G35030, AT4G35200, AT4G35210, AT4G35270, RHA3B, AT4G35485, GB2, AT4G35870, ROT3, AT4G36430, AT4G09335, MEE69, CYP81D3, ACA2, EDA40, BGAL14, EDS5, AT5G01150, AT5G01260, AT5G01880, AT5G01881, AT5G00810, AT5G01890,
AT5G00850, AT5G02610, AT5G02615, AT5G03110, AT5G03140, AT5G03220, AT5G03230, IREG2, AT5G03668, ZAT6, CEV1, AT5G05180, ATE1, AT5G05710, AT5G05720, AT5G05880, AT5G06540, AT5G06990, AT5G01345, AT5G07175, AT5G07340, AT5G08600, EXL4, AT5G09820, AT5G09850,
TPPI, AT5G10190, AT5G10290, MES5, HK5, AT5G11770, AT5G11780, NDL2, AT5G01955, AT5G13140, SMT1, AT5G02125, AT5G13940, AT5G14700, AT5G16990, AT5G17600, AUG7, AT5G17630, AT5G17830, AT5G17847, AT5G17850, AT5G18340, AT5G18550, AGG3, VAMP714,
QQT1, F8H, CDPK9, AT5G25470, AT5G25550, AT5G04205, AT5G04215, AT5G04335, AT5G27010, AT5G27020, GS2, AT5G36160, AT5G37280, AT5G37290, AT5G38500, AT5G38700, AT5G40382, MIR866, AT5G40470, AT5G41460, AT5G41605, AT5G41612, AT5G42010, AT5G06285, AT5G42140
